PUSL1 (Homo sapiens): relations recorded in curated interaction databases

PUSL1 interacts with APP (BioGRID) [PMID 21832049]; ASH2L (BioGRID) [PMID 33961781]; ATXN7L1 (BioGRID) [PMID 33961781]; C3orf52 (BioGRID) [PMID 33961781]; CAMK2A (BioGRID) [PMID 33961781]; CAMK2D (IntAct/BioGRID) [PMID 28514442, 33961781]; CAMK2G (BioGRID) [PMID 33961781]; CDH19 (BioGRID) [PMID 28514442, 33961781]; CROCC (IntAct/BioGRID) [PMID 28514442]; CROCCP2 (BioGRID) [PMID 33961781]; CRYBG2 (BioGRID) [PMID 33961781]; DISC1 (BioGRID) [PMID 33961781]; DNAJA2 (BioGRID) [PMID 33961781]; ESR1 (IntAct/BioGRID) [PMID 31527615]; ESR2 (BioGRID) [PMID 29509190]; FBXO7 (BioGRID) [PMID 27503909]; FOXF1 (IntAct/BioGRID) [PMID 25609649]; FTL (BioGRID) [PMID 33961781]; GCHFR (IntAct/BioGRID) [PMID 28514442, 33961781]; GFOD1 (IntAct/BioGRID) [PMID 26186194, 28514442, 33961781]; GMPPB (BioGRID) [PMID 26186194, 33961781]; GPSM3 (BioGRID) [PMID 33961781]; HEXIM1 (BioGRID) [PMID 29845934]; HLA-DRA (BioGRID) [PMID 33961781]; HPCA (BioGRID) [PMID 33961781].
PUSL1 interacts with HSPD1 (IntAct/BioGRID) [PMID 28514442, 33961781]; IMPDH1 (IntAct/BioGRID) [PMID 28514442, 33961781]; IMPDH2 (IntAct/BioGRID) [PMID 26186194, 28514442, 33961781]; ISOC2 (IntAct/BioGRID) [PMID 28514442, 33961781]; KCNE3 (BioGRID) [PMID 33961781]; KCTD12 (BioGRID) [PMID 33961781]; KIF24 (BioGRID) [PMID 33961781]; KLHL40 (IntAct/BioGRID) [PMID 28514442, 33961781]; MKNK1 (IntAct/BioGRID) [PMID 32707033]; MRPL58 (IntAct/BioGRID) [PMID 20186120]; MTMR4 (BioGRID) [PMID 28675297]; NRSN1 (BioGRID) [PMID 33961781]; PIPSL (BioGRID) [PMID 33961781]; PLCD4 (BioGRID) [PMID 33961781]; PRPS2 (BioGRID) [PMID 33961781]; PSMD14 (BioGRID) [PMID 30745168]; PSME1 (BioGRID) [PMID 33961781]; PYCR3 (BioGRID) [PMID 33961781]; RBMS2 (BioGRID) [PMID 33961781]; RPL18A (BioGRID) [PMID 33961781]; SKAP1 (BioGRID) [PMID 26186194]; SLC25A12 (BioGRID) [PMID 32877691]; SLC31A1 (BioGRID) [PMID 33961781]; SRSF3 (BioGRID) [PMID 33961781]; TGIF2LX (BioGRID) [PMID 33961781].
PUSL1 interacts with TMEM74 (BioGRID) [PMID 33961781]; TRIP13 (IntAct/BioGRID) [PMID 28514442, 33961781]; TSPYL1 (IntAct/BioGRID) [PMID 24981860]; ZNF467 (BioGRID) [PMID 33961781]; ZNF48 (BioGRID) [PMID 33961781]; ZNRD2 (IntAct/BioGRID) [PMID 28514442, 33961781].